# alpha 1-Antitrypsin Deficiency

Organism: Homo sapiens
Source: Enrichr library DisGeNET
Set type: genes associated with a disease
Resource: https://www.disgenet.org

Genes (40):
A2M, AAVS1, ACE, ATD, ATF6, ATP7B, BPI, CAT, CFTR, CHRNA3, COPD, CRP, DBP, ELANE, ELN, FEV, GC, GSTP1, HAMP, HFE, IL10, IREB2, KLF10, KLF9, MAN1B1,
MPO, MSC, NPC1, PIM1, PRTN3, SELENOS, SERPINA1, SERPINA13P, SERPINA3, SERPINA5, TFEB, TGFB1, TLX1NB, TNF, UGGT1
